Organism: Homo sapiens
Source: Harmonizome dataset DepMap CRISPR Gene Dependency
Set type: cell line
Association: gene-cell line associations by sensitivity of cell line to gene knockdown
Measurement: relative cell proliferation

Genes (268):
FGF4, ANO1, OR4K2, IL18BP, MYEOV, OR4C6, IGHMBP2, OR4M1, DPP3, ZFPL1, CTTN, CABP2, RNF121, CHMP4A, OR5H14, CSKMT, ATG2A, IL37, LHFPL1, BAD, TOP6BL, ARID4A, GSTM1, CD6, PACSIN1,
NR2F6, CYP4F22, LGALS2, MRGPRD, DHRS4, KRTAP5-9, MYH6, GPR152, RNASE7, OR2AG2, FGF3, LRRD1, SPINDOC, EHBP1L1, MS4A2, LRRC10B, APOBEC3C, SCGB1D1, CATSPER1, DHRS1, SLC35A1, SLC15A3, B3GNT5, ZNF200, BBS1,
LBHD1, NYNRIN, KRT5, OR11H4, ACY3, HNRNPUL2, CAPRIN1, TKFC, NUDT10, OR5L2, SNX32, C9orf85, REM2, MEPE, NAALADL1, POGLUT1, RPGRIP1, CPS1, PYGM, RAVER2, TM7SF2, OR9G1, SYT7, MTERF2, UGCG,
TESMIN, CD320, CCR9, GNG3, TMEM216, OCIAD1, PXK, BATF2, RS1, WFIKKN2, ZNF728, GSTP1, PSMD5, OR4C15, B3GLCT, ARHGAP44, CNIH2, SOX2, YPEL4, ANKLE1, B3GNT1, TPCN2, OR9I1, CDC42BPG, PSMB11,
FERMT3, KRT6C, FZD2, CYP4F2, NEUROG3, MAP1S, ERICH3, LTBP3, GABARAPL2, SLC43A1, ADAMTS18, RAD23A, FRMD6, IFT20, OR2Z1, TRIT1, PITPNM1, PACS1, METTL5, CD5, KCNK4, MPHOSPH8, GTSE1, AP1G2, LELP1,
OR8K5, ETFRF1, LRRTM2, RBM34, UBXN1, NUDT22, PLAAT2, IL6ST, GYPE, TPRX1, BHLHE23, CCDC51, OR5K1, TCN1, SHKBP1, NICOL1, RASGRP2, SAXO4, NXF3, ADGRE2, NSD1, ZNF98, POLD4, COG5, ZNF618,
ADGRB3, BGLAP, WHR1, OR5F1, OR8I2, L1TD1, VWCE, FGF19, LMNB1, TMSB15A, P2RX3, RPS6KB2, GNLY, EDDM3A, REC8, CCDC85B, EML2, OR5M11, UBAC2, RBM27, MPP7, CDH15, KRT40, SAC3D1, MYRF,
OR1A2, SHLD1, NAGA, OR5AU1, MGAT4D, NUDT3, GRIA3, TMEM179B, CMTM5, MAP4K2, CHRM1, HCAR2, ANXA8L1, SDHAF1, DCAF11, MRGPRF, VPS33B, RCE1, PLXNC1, FOXO3, ADD2, C19orf44, ZNF768, LTAP1, IHO1,
APOL1, NRSN1, RHOD, MAP3K11, S100PBP, RNF144B, EHD1, TJP2, OR4N2, VSTM4, OR8H3, PPP5C, OR4K5, VPS26A, FIBP, TRAPPC2L, IFT70A, SPINT3, NDUFA7, TIMM17A, DNAJC4, HSPA13, TIPE2, GPR137, JPH4,
CCDC12, PJVK, SPHK1, FAM241A, PRAMEF1, CLIC1, PTDSS1, RABIF, PLAAT5, PCNX3, GABBR1, BSCL2, MSMB, FIS1, ANXA8, OR6C65, SHC1, OR4N5, EFHC1, CAPN9, ZNF253, HIGD1B, OR4C12, POLR2M, DNAI1,
UQCC1, DDHD1, KMT2B, TGFBI, UQCC3, OR4K1, IL13RA2, C8A, H2BC1, AFF3, TSPAN18, SLC35D2, RHOXF2, IFI44, DOCK3, ZBTB49, OGFOD1, ACSL3

Set: TE10
Esophageal Squamous Cell Carcinoma cell line (Cancer Dependency Map)
Link: https://depmap.org/portal/cell_line/ACH-000318
